spliceosomal tri-snRNP complex
Rattus norvegicus, Gene Ontology annotations

A spliceosomal snRNP complex that is formed by the association of the U4/U6 (or U4atac/U6atac) snRNP with the U5 snRNP.

Identifier: GO:0097526
Parent terms: is a spliceosomal snRNP complex
Child terms with annotated genes: U4/U6 x U5 tri-snRNP complex (712)
Aspect: cellular component
Further genes annotated only to more specific terms: 709
Evidence codes: IBA biological aspect of ancestor

Genes annotated directly: part of, IBA (5):
LOC120100604, Lsm7, Snrpd3l1, Snrpg, Snrpgl1
